Set: G2/M Checkpoints
Species: Homo sapiens
Database: Harmonizome dataset Reactome Pathways 2014
Link: http://www.reactome.org/PathwayBrowser/#/R-HSA-69481
Set type: pathway

Genes (44):
- MCM2 (minichromosome maintenance complex component 2)
- RAD1 (RAD1 checkpoint DNA exonuclease)
- CDK2 (cyclin dependent kinase 2)
- CDC6 (cell division cycle 6)
- RPA1 (replication protein A1)
- CHEK1 (checkpoint kinase 1)
- MCM7 (minichromosome maintenance complex component 7)
- WEE1 (WEE1 G2 checkpoint kinase)
- CLSPN (claspin)
- ORC4 (origin recognition complex subunit 4)
- RFC4 (replication factor C subunit 4)
- RPA3 (replication protein A3)
- RAD17 (RAD17 checkpoint clamp loader component)
- ATR (ATR checkpoint kinase)
- ATM (ATM serine/threonine kinase)
- ORC1 (origin recognition complex subunit 1)
- RFC5 (replication factor C subunit 5)
- CCNB2 (cyclin B2)
- CDC45 (cell division cycle 45)
- RAD9B (RAD9 checkpoint clamp component B)
- ATRIP (ATR interacting protein)
- HUS1 (HUS1 checkpoint clamp component)
- RFC2 (replication factor C subunit 2)
- CCNB1 (cyclin B1)
- CDC7 (cell division cycle 7)
- DBF4 (DBF4-CDC7 kinase regulatory subunit)
- ORC6 (origin recognition complex subunit 6)
- MCM3 (minichromosome maintenance complex component 3)
- RAD9A (RAD9 checkpoint clamp component A)
- MCM10 (minichromosome maintenance 10 replication initiation factor)
- MCM6 (minichromosome maintenance complex component 6)
- RFC3 (replication factor C subunit 3)
- MCM8 (minichromosome maintenance 8 homologous recombination repair factor)
- PKMYT1 (protein kinase, membrane associated tyrosine/threonine 1)
- RPA2 (replication protein A2)
- ORC3 (origin recognition complex subunit 3)
- ORC2 (origin recognition complex subunit 2)
- ORC5 (origin recognition complex subunit 5)
- MCM5 (minichromosome maintenance complex component 5)
- MCM4 (minichromosome maintenance complex component 4)
- CHEK2 (checkpoint kinase 2)
- CDC25A (cell division cycle 25A)
- CDC25C (cell division cycle 25C)
- CDK1 (cyclin dependent kinase 1)
